Disease: KLHL7-related Bohring-Opitz-like syndrome
Species: Homo sapiens
Database: Orphanet rare diseases and associated genes
Description: A rare multiple congenital anomalies syndrome characterized by several of the typical clinical features of Bohring-Opitz syndrome, like intrauterine growth retardation, facial dysmorphism, microcephaly, severe feeding difficulties, joint contractures, intellectual disability and a BOS-like posture of upper limbs. Trigonocephaly, synophrys, high myopia and cyclic emesis are, on the contrary, very rarely described.
Identifier: ORPHA:603689
Parent terms: is a Multiple congenital anomalies/dysmorphic syndrome-intellectual disability; is a Genetic multiple congenital anomalies/dysmorphic syndrome-intellectual disability; is a Recessive KLHL7-related disorder

Associated genes (1):
- KLHL7 (kelch like family member 7): disease-causing germline mutation(s), PMID:29074562
